Organism: Homo sapiens
Source: Harmonizome dataset GO Biological Process Annotations 2025
Set type: biological process
Association: gene-biological process associations from curated gene annotations
Measurement: association by literature curation

Genes (13):
CAMSAP3, CCN3, DSPP, ITGB5, JUP, KIFC3, KIT, PKP3, PLEKHA7, POPDC1, SERPINB8, THBS4, VCL

Gene list: epithelial cell-cell adhesion
The attachment of an epithelial cell to another epithelial cell via adhesion molecules. (Gene Ontology, GO_0090136)
Link: http://amigo.geneontology.org/amigo/term/GO:0090136
